microRNA set: cellular macromolecule catabolic process
Species: Homo sapiens
Database: miEAA, miRPathDB GO Biological process mature

microRNAs (97):
- hsa-let-7a-5p
- hsa-let-7b-5p
- hsa-let-7c-5p
- hsa-let-7e-5p
- hsa-miR-100-5p
- hsa-miR-103a-3p
- hsa-miR-106b-5p
- hsa-miR-107
- hsa-miR-1180-3p
- hsa-miR-1226-5p
- hsa-miR-125a-5p
- hsa-miR-125b-5p
- hsa-miR-128-3p
- hsa-miR-1296-5p
- hsa-miR-1297
- hsa-miR-130b-3p
- hsa-miR-139-5p
- hsa-miR-148a-3p
- hsa-miR-149-5p
- hsa-miR-152-3p
- hsa-miR-155-5p
- hsa-miR-15a-5p
- hsa-miR-15b-5p
- hsa-miR-16-5p
- hsa-miR-17-3p
- hsa-miR-17-5p
- hsa-miR-181a-5p
- hsa-miR-181b-5p
- hsa-miR-181d-5p
- hsa-miR-182-5p
- hsa-miR-183-5p
- hsa-miR-186-5p
- hsa-miR-187-5p
- hsa-miR-18a-3p
- hsa-miR-18a-5p
- hsa-miR-190a-3p
- hsa-miR-193b-3p
- hsa-miR-195-5p
- hsa-miR-203a-3p
- hsa-miR-20a-5p
- hsa-miR-20b-5p
- hsa-miR-21-5p
- hsa-miR-218-5p
- hsa-miR-22-3p
- hsa-miR-221-3p
- hsa-miR-222-3p
- hsa-miR-25-3p
- hsa-miR-26a-5p
- hsa-miR-27a-3p
- hsa-miR-27b-3p
- hsa-miR-29a-3p
- hsa-miR-30a-5p
- hsa-miR-30c-5p
- hsa-miR-324-3p
- hsa-miR-331-3p
- hsa-miR-34a-5p
- hsa-miR-361-5p
- hsa-miR-3617-5p
- hsa-miR-376a-5p
- hsa-miR-378a-3p
- hsa-miR-410-3p
- hsa-miR-423-3p
- hsa-miR-424-5p
- hsa-miR-4278
- hsa-miR-4667-5p
- hsa-miR-4700-5p
- hsa-miR-484
- hsa-miR-493-3p
- hsa-miR-497-5p
- hsa-miR-503-5p
- hsa-miR-505-3p
- hsa-miR-505-5p
- hsa-miR-518c-3p
- hsa-miR-524-5p
- hsa-miR-543
- hsa-miR-582-5p
- hsa-miR-6076
- hsa-miR-615-3p
- hsa-miR-625-3p
- hsa-miR-641
- hsa-miR-652-3p
- hsa-miR-6755-3p
- hsa-miR-6789-5p
- hsa-miR-6797-3p
- hsa-miR-6804-5p
- hsa-miR-6824-5p
- hsa-miR-6838-5p
- hsa-miR-744-5p
- hsa-miR-8089
- hsa-miR-877-3p
- hsa-miR-877-5p
- hsa-miR-891b
- hsa-miR-92a-3p
- hsa-miR-92b-3p
- hsa-miR-93-5p
- hsa-miR-935
- hsa-miR-99a-5p
